brittle teeth
Mus musculus, Mouse Genome Informatics, Mammalian Phenotype annotations of single-gene genotypes

fragile and likely to break teeth

Identifier: MP:0000126
Parent terms: is a abnormal tooth morphology

Genes whose perturbation gives this phenotype (11):
- Satb2 (special AT-rich sequence binding protein 2): Satb2<Mhdabap002>/Satb2<Mhdabap002> PMID:22527485
- Gja1 (gap junction protein, alpha 1): Gja1<M1Jrt>/Gja1<+> PMID:16155213
- Sp6 (trans-acting transcription factor 6): Sp6<tm1.1Ibmm>/Sp6<tm1.1Ibmm> PMID:18297738
- Slc39a13 (solute carrier family 39 (metal ion transporter), member 13): Slc39a13<tm1Thir>/Slc39a13<tm1Thir> PMID:18985159
- Grem2 (gremlin 2, DAN family BMP antagonist): Grem2<tm1Lex>/Grem2<tm1Lex> PMID:24686385
- Amelx (amelogenin, X-linked): Amelx<tm1Kul>/Amelx<tm1Kul> PMID:11406633; Amelx<tm1Msnd>/Amelx<tm1Msnd> PMID:16707492; Amelx<tm1Msnd>/Amelx<+> PMID:16707492; 4 more
- Nectin1 (nectin cell adhesion molecule 1): Nectin1<tm1Mjd>/Nectin1<tm1Mjd> PMID:18703497
- Slc4a4 (solute carrier family 4 (anion exchanger), member 4): Slc4a4<tm1Ges>/Slc4a4<tm1Ges> PMID:17192275
- Nfic (nuclear factor I/C): Nfic<tm1Rmg>/Nfic<tm1Rmg> PMID:12529411
- Dspp (dentin sialophosphoprotein): Dspp<tm1Kul>/Dspp<tm1Kul> PMID:12721295
- Msx2 (msh homeobox 2): Msx2<tm1Rilm>/Msx2<tm1Rilm> PMID:10742104
